Organism: Homo sapiens
Source: ENCORI (starBase), predicted sites supported by Argonaute CLIP-seq

Targets (1332):
AAK1, AASDHPPT, ABCB6, ABCC10, ABHD18, ABL2, AC005520.1, AC009879.2, AC012254.2, AC013717.1, AC022400.5, AC068547.1, AC068946.2, AC073508.2, AC093884.1, AC098850.3, AC244197.3, ACSL1, ACSL3, ACSL4, ACTR1A, ACVR2B, ADAM12, ADAMTS9, ADAR,
ADCY2, ADCY3, ADCY6, ADD3, ADH5, ADNP2, ADPRS, AEBP2, AFAP1L1, AFF1, AFG3L2, AGAP1, AGAP2, AGO1, AGO4, AGPAT4, AGPAT5, AHCTF1, AHCYL1, AHNAK, AHRR, AIRIM, AK2, AK4, AKAP1,
AKAP11, AKT1S1, AL121758.1, AL133410.3, AL135905.2, AL138752.2, AL391628.1, AL445685.3, ALCAM, ALDH3A2, AMMECR1L, ANKFY1, ANKRD10, ANKRD12, ANKRD50, ANKRD52, AP000295.1, AP1AR, AP1S1, AP1S2, AP1S3, AP2B1, AP2S1, AP3M1, APAF1,
API5, APLN, APOB, AQP1, AREG, ARF1, ARF3, ARFGEF3, ARHGAP12, ARHGAP29, ARHGAP5, ARHGDIA, ARHGEF12, ARHGEF9, ARID1A, ARID5B, ARK2N, ARL4C, ARL5A, ARL5B, ARL8B, ARLN, ARMC8, ARMCX2, ARPC2,
ARRB1, ARRDC4, ASB13, ASH1L, ASIC1, ASPH, ASS1, ASXL2, ATG12, ATG9A, ATOX1, ATP1A2, ATP2B1, ATP2B2, ATP2B4, ATP6AP1, ATP6V1C1, ATP6V1G1, ATRN, ATXN1, ATXN2L, ATXN7L3, AUP1, AURKB, B3GLCT,
B3GNT5, B4GAT1, BACE1, BAG4, BAHD1, BAMBI, BAZ1B, BCL2, BCL7A, BCL9, BCL9L, BEND6, BEND7, BHLHE41, BICD2, BIRC2, BIRC6, BMAL2, BNIP2, BPNT2, BRCC3, BRD4, BRD8, BRPF3, BRWD1,
BSDC1, BTBD1, BTG2, BUB3, C12orf43, C1orf198, C5, C5orf15, C6orf89, CACNA1E, CACUL1, CALD1, CALM1, CALM3, CAMK2G, CAMTA1, CANT1, CAP2, CAPRIN1, CAPZA1, CASK, CASTOR2, CAV1, CAV2, CAVIN1,
CBFB, CBX2, CCDC117, CCDC144A, CCDC93, CCN1, CCND1, CCND2, CCND3, CCNE1, CCNJ, CCNT1, CCNT2, CCT3, CCT5, CD2AP, CD44, CD46, CD55, CD59, CD74, CDC23, CDC25A, CDC25B, CDC27,
CDC42EP1, CDC50A, CDC73, CDCA8, CDH2, CDH5, CDK13, CDK6, CDKN1A, CDKN1B, CDKN2AIP, CDRT4, CDS2, CDV3, CEBPA, CENPA, CENPL, CEP44, CERK, CERS6, CFAP97, CFL1, CFLAR, CGN, CHCHD4,
CHD2, CHD3, CHMP3, CHP1, CHRNA2, CHST15, CHUK, CLCN3, CLCN5, CLIP1, CLMP, CLOCK, CMYA5, CNBP, CNIH1, CNNM3, CNOT1, CNST, COA4, COA5, COL5A3, COPG1, COPS7A, COQ8A, CORO1C,
COX10, COX5A, CPOX, CPPED1, CREB3L2, CREB5, CRKL, CRTAP, CRTC2, CRY2, CSE1L, CSNK1A1, CSPP1, CTDNEP1, CTIF, CTNNA1, CTNNBIP1, CUL4B, CWF19L1, CXCL12, CXCR4, CYB561D1, CYB5D1, CYBRD1, CYP1B1,
CYRIB, CYTH1, DAG1, DCAF12, DCAF16, DCAF8, DCTN2, DCTN5, DCUN1D4, DDAH1, DDHD1, DDIT4, DDN, DDX17, DDX19A, DDX21, DDX3X, DDX42, DDX6, DENND1A, DENND4B, DENND5A, DERA, DHCR24, DHCR7,
DHX8, DICER1, DIDO1, DLAT, DLC1, DLGAP1, DLST, DMTF1, DNAJB1, DNAJB4, DNAJB5, DNAJC10, DNAJC11, DNAJC13, DNAJC6, DNAJC7, DNM2, DOCK5, DPY19L4, DPYSL3, DSTYK, DUSP3, DUSP4, DUSP6, DVL3,
DYNC1LI2, DYNLL2, DYNLT3, DYRK1A, E2F1, EAF1, EBP, EDEM1, EDEM3, EGR1, EHD2, EHF, EID2B, EIF1, EIF2S3, EIF2S3B, EIF3A, EIF4A1, EIF4B, EIF4E2, EIF4EBP2, ELAVL2, ELAVL3, ELAVL4, ELL2,
ELOVL4, ELOVL5, ELOVL6, EMP1, ENAH, ENC1, EP400, EPB41L1, EPDR1, EPHA7, EPN2, EPS15, ERBB3, ERBIN, ERG28, ERGIC1, ESR1, ESRP1, ETF1, ETV3, EVC, EVI5, EXOC5, EXTL3, EYA3,
F2R, FAM107B, FAM120A, FAM168A, FAM168B, FAM169A, FAM20B, FAM219B, FAM222B, FAM3A, FAM47E-STBD1, FAM76B, FAM8A1, FANCE, FBN2, FBXL19, FBXL3, FBXO11, FBXO31, FBXO41, FBXW11, FBXW2, FBXW7, FEM1B, FGF1,
FGFBP3, FGFR1OP2, FHIP2A, FJX1, FLOT2, FLRT2, FMNL3, FN1, FNBP1, FOXD1, FOXK1, FOXK2, FOXN2, FOXO3, FOXP2, FRMD4A, FRMD5, FRS2, FRY, FSTL3, FTSJ3, FUBP3, FURIN, FYTTD1, FZD1,
FZD5, GABARAPL2, GALNT4, GAN, GANAB, GAPVD1, GATAD1, GATB, GCC1, GCOM1, GDAP1, GDE1, GFM1, GFOD1, GGA2, GHITM, GJB1, GJC1, GK5, GLI3, GLYR1, GMEB2, GMPPB, GNA12, GNAS,
GNE, GNS, GOLGA3, GOLGB1, GOLM2, GOLPH3, GPC4, GPN1, GPR161, GPR176, GPRC5A, GPX7, GRB10, GREM1, GRHL2, GRIA2, GRPEL1, GSE1, GSK3B, GSKIP, GSPT1, GSTM3, GTPBP2, GZF1, H1-0,
H3-3B, HACD3, HCFC1, HDHD2, HEATR5A, HEMK2, HHEX, HIC2, HIF1AN, HINT2, HMGA1, HMGA2, HMGCS1, HNRNPA0, HNRNPA3, HNRNPDL, HNRNPU, HNRNPUL1, HOXA10, HOXA11, HOXA13, HOXC8, HSDL1, HSPG2, HSPH1,
HYAL1, HYCC1, HYCC2, HYOU1, IDH1, IDS, IER2, IFNAR2, IGF1R, IGF2BP1, IGF2BP2, IGF2BP3, IGF2R, IGFBP5, IL18BP, IL6ST, ILF3, INHBB, INO80, INO80D, INPP4A, INPP5D, IPO7, IRF2BP2, IRF4,
ITGAV, ITGB8, ITPR1, ITPRID2, ITPRIPL2, JADE1, JAG1, JAK2, KANSL3, KARS1, KAT6A, KAT7, KCNC2, KCNC4, KCNMA1, KCTD10, KCTD12, KDM2A, KDM6B, KHDRBS1, KIAA1549, KIF13A, KIF1B, KIF3A, KIRREL1,
KITLG, KLF10, KLF11, KLF12, KLF3, KLHL12, KLHL29, KLHL42, KMT2A, KMT2C, KMT2D, KMT5A, KPNA1, KPNA6, KRT19, KRT80, LAMC1, LAMP1, LANCL1, LAPTM4A, LARP1, LARS2, LATS2, LCLAT1, LCOR,
LDB3, LDLR, LEMD2, LFNG, LGR4, LHFPL2, LIN28B, LIPH, LITAF, LMO3, LMO7, LMOD3, LNX2, LONRF1, LPGAT1, LPIN2, LPL, LPP, LRATD1, LRATD2, LRFN4, LRP12, LRP8, LRRTM2, LSAMP,
LSG1, LSM12, LTAP1, LTBP1, LTBP4, LTBR, LTO1, M6PR, MACROH2A2, MAFG, MAGT1, MAML1, MAP1B, MAP2, MAP3K5, MAP3K9, MAP4K5, MAP9, MAPK11, MAPK1IP1L, MAPRE1, MAPRE2, MARCHF6, MAT2A, MAVS,
MBNL1, MBTD1, MCAM, MCFD2, MCL1, MCMBP, MCU, MDK, MDM2, MECP2, MED13L, MED21, MED26, MED29, MEF2C, MEF2D, METTL9, MEX3A, MFN2, MFSD6, MID1, MIDEAS, MIDN, MIEF1, MIER3,
MIMS1, MINDY2, MIS12, MKLN1, MKNK2, MKRN1, MLEC, MLLT3, MLXIP, MMGT1, MMP16, MMS22L, MNMIP1, MNT, MOCS2, MON2, MPC1, MPDU1, MPI, MPZL2, MRPL17, MRPL19, MRPL30, MRPL42, MRPL49,
MRPS16, MRPS25, MRPS34, MSL2, MT1X, MTCL2, MTG2, MTMR4, MTPN, MTSS2, MTTP, MTURN, MXD3, MYH9, MYLIP, MYLK, MYO10, MYO5A, MYO9B, MYORG, MYPOP, NAA40, NABP1, NALF2, NAP1L1,
NASP, NBN, NCK2, NCLN, NCOA3, NCR3LG1, NDFIP1, NDFIP2, NDRG2, NDST2, NECAP2, NECTIN1, NEFH, NEGR1, NEK6, NEMP1, NES, NF2, NFATC3, NFIA, NFIC, NFKBIE, NHSL3, NKAPD1, NKX3-1,
NMT1, NOLC1, NOP58, NOTCH2, NOVA1, NPTX1, NQO1, NR2F6, NR3C1, NR3C2, NRCAM, NRP1, NRP2, NT5C2, NUDCD3, NUDT16, NUFIP2, NUP210, NXPE3, ODC1, OGT, ONECUT2, OPN3, ORMDL3, OSBP,
OSTM1, P4HB, PABIR2, PACS1, PACSIN3, PAG1, PAK2, PALM2AKAP2, PAQR9, PCDH10, PCDH9, PCDHGA1, PCDHGA10, PCDHGA11, PCDHGA12, PCDHGA2, PCDHGA3, PCDHGA4, PCDHGA5, PCDHGA6, PCDHGA7, PCDHGA8, PCDHGA9, PCDHGB1, PCDHGB2,
PCDHGB3, PCDHGB4, PCDHGB5, PCDHGB6, PCDHGB7, PCDHGC3, PCDHGC4, PCDHGC5, PCGF3, PCMTD2, PDCD10, PDCD6-AHRR, PDCD6IP, PDE1C, PDE3A, PDE4A, PDGFB, PDHX, PDIA6, PDIK1L, PDLIM5, PDPR, PEA15, PEAK1, PEG10,
PELI3, PFKFB2, PGK1, PGRMC2, PHACTR2, PHC3, PHF13, PHF20, PHF23, PHF3, PHF6, PHLDB1, PHLPP2, PI4K2A, PIK3C2B, PIK3R1, PIK3R3, PIKFYVE, PIM2, PITHD1, PITPNA, PITPNB, PJA2, PKM, PKNOX2,
PKP2, PLA2G15, PLAGL2, PLCG1, PLD6, PLP1, PLXNA1, PLXNA2, PMAIP1, PMEPA1, PMP22, PNMA8B, POC1B-GALNT4, POGK, POGZ, POLE3, POLR2K, POLR2M, POLR3F, POMT2, PON2, POU2F1, POU2F2, PPARA, PPIL4,
PPM1B, PPM1F, PPM1K, PPP1CC, PPP1R2, PPP2R5D, PPP3R1, PPP4R1, PPP6R3, PRDM2, PRELID3B, PREPL, PREX1, PRKACB, PRKAR1A, PRKCE, PRKCH, PRKCI, PRLR, PROX1, PRPF19, PRPF3, PRPF38B, PRPSAP1, PRRC2C,
PRRX1, PSAP, PSD3, PSD4, PSKH1, PSME1, PSMF1, PTAR1, PTDSS1, PTEN, PTP4A1, PTPN11, PTPN18, PTPRJ, PURA, PURB, PVR, PXN, QSOX2, RAB11FIP1, RAB11FIP2, RAB12, RAB13, RAB14, RAB1B,
RAB22A, RAB27B, RAB30, RAB39B, RAB3GAP1, RAB40B, RAB5C, RAB9A, RABL6, RACGAP1, RAD23B, RAI14, RANBP1, RAP2C, RAPGEF1, RASA2, RASSF2, RASSF3, RB1CC1, RBAK, RBFOX2, RBM24, RBM39, RBM8A, RBMS1,
RBSN, RC3H2, RCOR1, RDH11, RELT, RETREG1, RETREG3, RETSAT, RFX5, RHOBTB3, RHOT1, RHPN1, RICTOR, RILPL2, RIMOC1, RLF, RMND5B, RNF122, RNF145, RNF157, RNF24, RNF34, RNFT2, RNMT, RNPS1,
ROR2, RPL13A, RPL22, RPL7L1, RPRD1A, RPS6KA4, RPS6KA5, RPS6KC1, RRAS2, RREB1, RRM2, RRS1, RSRC2, RTL6, RTL8C, RYR2, SAMD4A, SAMD4B, SCAF11, SCARB1, SCARB2, SCD, SCML1, SCN2A, SCN9A,
SCRG1, SCRT2, SDHA, SEC24C, SEC24D, SEC61A1, SEL1L, SELENON, SEMA4B, SENP3, SENP3-EIF4A1, SENP5, SEPTIN11, SEPTIN3, SEPTIN9, SERINC3, SERP1, SERPING1, SESN2, SETD5, SFRP1, SFXN2, SFXN3, SFXN5, SGPL1,
SGSH, SGTB, SH2B3, SH3BP4, SH3BP5L, SH3PXD2A, SHC1, SIN3A, SKI, SKIL, SLC11A2, SLC16A10, SLC17A7, SLC19A2, SLC1A2, SLC22A3, SLC23A2, SLC25A27, SLC25A29, SLC25A44, SLC25A46, SLC2A3, SLC2A4, SLC30A7, SLC31A2,
SLC35A2, SLC35B4, SLC37A3, SLC38A1, SLC38A2, SLC39A14, SLC43A3, SLC44A2, SLC45A3, SLC4A10, SLC4A1AP, SLC5A3, SLC67A2, SLC6A8, SLC7A1, SLC7A5, SLC9A1, SLC9D1, SLFN5, SLITRK4, SLK, SMAD3, SMAP1, SMARCE1, SMC4,
SMCO4, SMCR8, SMG1, SMG5, SMOC1, SMURF2, SNN, SNRK, SNTA1, SNTB2, SNX13, SNX17, SNX18, SNX30, SOCS4, SOCS7, SOD2, SORBS1, SORBS2, SOS1, SOS2, SOWAHC, SOX4, SP1, SPARC,
SPATA2, SPCS3, SPIN1, SPINT2, SPN, SPOPL, SPPL3, SPRY4, SPRYD7, SPTLC2, SQSTM1, SRGAP1, SRP72, SRP9, SRPK2, SRSF6, SRSF7, SRSF8, SRXN1, SSR3, STARD13, STARD4, STARD7, STAT6, STBD1,
STC2, STIP1, STK35, STMN4, STRAP, STX12, STX3, STXBP5, SUCLG2, SUCO, SUGP2, SUPT16H, SVIL, SYNCRIP, SYNPO2L, SYNRG, SYPL1, TAB3, TADA3, TAF2, TAF5, TAOK1, TAOK2, TBC1D20, TBC1D5,
TBC1D9, TBCEL, TBX3, TCF12, TCF3, TCF4, TCF7L1, TCIM, TCP11L1, TEAD1, TEAD3, TENT4A, TENT4B, TENT5A, TET1, TET2, TET3, TEX261, TFAM, TFAP2A, TGFBR2, TGOLN2, THBS1, THBS2, THSD4,
THUMPD1, TIMM10B, TIMM17B, TIMMDC1, TIMP2, TLE3, TLE5, TM9SF4, TMBIM6, TMCC3, TMED1, TMED5, TMED8, TMED9, TMEFF2, TMEM101, TMEM127, TMEM132B, TMEM164, TMEM170B, TMEM181, TMEM237, TMEM243, TMEM255A, TMEM263,
TMEM39A, TMEM87B, TMOD3, TMPO, TMSB10, TMT1A, TMTC3, TNFRSF10D, TNFRSF12A, TNPO1, TNRC6B, TOMM5, TOP1, TOR1AIP1, TOR2A, TOR3A, TP53INP1, TPRA1, TPRG1L, TPT1, TRAF3IP2, TRAK1, TRIAP1, TRIM14, TRIM2,
TRIM4, TRIM44, TRIM65, TRMT11, TRPC1, TRPM7, TSN, TSPAN33, TSPAN5, TSPAN6, TTN, TUSC2, TVP23C-CDRT4, TXLNA, TXNDC12, TXNIP, TXNRD1, TYW3, UBA2, UBA6, UBE2E1, UBE2G1, UBE2G2, UBE2H, UBE2J1,
UBE2L6, UBE2R2, UBE2Z, UBN2, UBP1, UBQLN1, UBQLN4, UFD1, UFL1, UFM1, UGDH, UHMK1, UPF3B, UQCC1, UQCR11, USP14, USP2, USP32, USP37, USP47, VAMP3, VAMP7, VASH1, VASP, VEZT,
VGLL4, VHL, VPS13C, VPS26B, VPS37C, VPS54, WAC, WASF2, WASF3, WBP2, WDFY1, WDR26, WDR4, WDR55, WDR76, WEE1, WNK1, WSB1, WWC3, XPO1, XPO7, XRCC5, YARS1, YEATS2, YIPF4,
YIPF6, YOD1, YWHAG, YWHAH, YWHAZ, YY1, ZBTB2, ZBTB21, ZBTB34, ZBTB39, ZBTB7A, ZC3H13, ZC3H4, ZC3H7A, ZCCHC24, ZDHHC16, ZDHHC17, ZDHHC22, ZDHHC7, ZFAND1, ZFHX3, ZFP36, ZFP36L1, ZFX, ZKSCAN1,
ZMIZ1, ZMYND8, ZNF106, ZNF146, ZNF189, ZNF217, ZNF257, ZNF264, ZNF281, ZNF3, ZNF304, ZNF362, ZNF367, ZNF37A, ZNF384, ZNF395, ZNF410, ZNF451, ZNF512B, ZNF629, ZNF638, ZNF655, ZNF700, ZNF708, ZNF740,
ZNF770, ZNF862, ZNHIT1, ZNRF3, ZSWIM3, ZWILCH, ZYG11B

microRNA: hsa-miR-211-5p
